Organism: Homo sapiens
Source: DSigDB
Evidence: Therapeutic Target Database

Inhibitor (6):
- EGFR (epidermal growth factor receptor)
- FGFR1 (fibroblast growth factor receptor 1)
- LCK (LCK proto-oncogene, Src family tyrosine kinase)
- PDGFRA (platelet derived growth factor receptor alpha)
- PDGFRB (platelet derived growth factor receptor beta)
- SRC (SRC proto-oncogene, non-receptor tyrosine kinase)

Compound: PD180970
